# positive regulation of hypoxia-inducible factor-1alpha signaling pathway

Organism: Rattus norvegicus
Source: Gene Ontology annotations
Aspect: biological process
Evidence codes: IBA biological aspect of ancestor; IEA electronic annotation; ISO sequence orthology; ISS sequence or structural similarity

Any process that activates or increases the frequency, rate or extent of hypoxia-inducible factor-1alpha signaling pathway.

Genes annotated directly (1):
- Rwdd3 (RWD domain containing 3): acts upstream of or within, ISO | involved in, IEA; ISS; IBA; ISO

Identifier: GO:1902073
Synonyms: activation of HIF1alpha pathway; activation of hypoxia-inducible factor-1alpha signalling pathway; positive regulation of HIF1alpha pathway; positive regulation of hypoxia-inducible factor-1alpha signalling pathway; up regulation of HIF1alpha pathway; up regulation of hypoxia-inducible factor-1alpha signaling pathway
Parent terms: is a regulation of hypoxia-inducible factor-1alpha signaling pathway; is a positive regulation of intracellular signal transduction
Regulates: positively regulates hypoxia-inducible factor-1alpha signaling pathway
